Organism: Drosophila melanogaster
Source: Gene Ontology annotations
Aspect: molecular function
Evidence codes: IBA biological aspect of ancestor; IDA direct assay; IEA electronic annotation; ISS sequence or structural similarity

Genes annotated directly (17):
- Appl (beta amyloid protein precursor-like): enables, IEA
- Ccn (Ccn): enables, IBA
- CG8507 (uncharacterized protein): enables, IEA
- dpp (decapentaplegic): enables, IDA PMID:19433798
- ihog (interference hedgehog): enables, IDA PMID:17077139
- magu (magu): enables, IBA
- miple1 (midkine and pleiotrophin 1): enables, IDA PMID:17728343; IDA PMID:25380037; IBA; ISS PMID:16220264
- miple2 (midkine and pleiotrophin 2): enables, IDA PMID:25380037; IBA; ISS PMID:16220264
- PlexA (Plexin A): enables, IDA PMID:23028146
- Pvf1 (PDGF- and VEGF-related factor 1): enables, IDA PMID:15056618
- robo1 (roundabout 1): enables, IDA PMID:17062560; IDA PMID:18359766
- Sema1a (Semaphorin 1a): enables, IDA PMID:23028146
- sli (slit): enables, IDA PMID:17062560; IBA
- Toll-6 (Toll-6): enables, IBA
- tsg (twisted gastrulation): enables, IDA PMID:9232597
- Tsp (Thrombospondin): enables, IDA PMID:12691755
- vn (vein): enables, IDA PMID:22595244

GO term: heparin binding
Binding to heparin, a member of a group of glycosaminoglycans found mainly as an intracellular component of mast cells and which consist predominantly of alternating alpha-(1->4)-linked D-galactose and N-acetyl-D-glucosamine-6-sulfate residues.
Identifier: GO:0008201
Parent terms: is a glycosaminoglycan binding; is a sulfur compound binding
